Organism: Homo sapiens
Source: Enrichr library Rummagene signatures
Set type: gene sets mined from supplementary tables of open-access papers
Resource: https://rummagene.com/

Labelled up (20):
- AFDN (afadin, adherens junction formation factor)
- ATP1A1 (ATPase Na+/K+ transporting subunit alpha 1)
- CDC25B (cell division cycle 25B)
- CNTNAP1 (contactin associated protein 1)
- CSRP1 (cysteine and glycine rich protein 1)
- DCLK2 (doublecortin like kinase 2)
- DGKQ (diacylglycerol kinase theta)
- DYNC1H1 (dynein cytoplasmic 1 heavy chain 1)
- EXPH5 (exophilin 5)
- FARP1 (FERM, ARH/RhoGEF and pleckstrin domain protein 1)
- FASN (fatty acid synthase)
- GDF11 (growth differentiation factor 11)
- MAPKBP1 (mitogen-activated protein kinase binding protein 1)
- ME1 (malic enzyme 1)
- MT-CYB (mitochondrially encoded cytochrome b)
- MT-ND4 (mitochondrially encoded NADH dehydrogenase 4)
- SH3RF2 (SH3 domain containing ring finger 2)
- STK4 (serine/threonine kinase 4)
- UBASH3B (ubiquitin associated and SH3 domain containing B)
- ZBTB7A (zinc finger and BTB domain containing 7A)

Gene set: PMC9538974-JCB 202111137 TableS3.xlsx-AD16 EX527 Up Genes GO BP-Unnamed 110
Study: PMC9538974
